Organism: Homo sapiens
Source: Gene Ontology annotations
Aspect: biological process
Evidence codes: IEA electronic annotation; ISS sequence or structural similarity; TAS traceable author statement

Genes annotated directly (7):
- LAMC1 (laminin subunit gamma 1): involved in, TAS PMID:9885251
- APELA (apelin receptor early endogenous ligand): involved in, ISS
- GATA4 (GATA binding protein 4): involved in, TAS PMID:20347099
- KIF16B (kinesin family member 16B): involved in, ISS
- SOX17 (SRY-box transcription factor 17): involved in, IEA
- HOXC11 (homeobox C11): involved in, TAS PMID:9582375
- MIXL1 (Mix paired-like homeobox): involved in, IEA; ISS

Further genes annotated to more specific terms (46):
BRD3, CDC73, COL11A1, COL12A1, COL4A2, COL6A1, COL7A1, COL8A1, CTR9, DUSP1, DUSP2, DUSP4, DUSP5, EOMES, FN1, GSC-DT, HMGA2, INHBA, ITGA4, ITGA5, ITGA7, ITGAV, ITGB2, ITGB5, LAMA3,
LAMB1, LAMB3, LEO1, LHX1, MMP14, MMP15, MMP2, MMP8, MMP9, NANOG, NODAL, PAF1, POU5F1, RTF1, SETD2, SMIM43, SOX2, SOX7, TBX20, VTN, ZFP36L1

GO term: endoderm development
The process whose specific outcome is the progression of the endoderm over time, from its formation to the mature structure. The endoderm is the innermost germ layer that develops into the gastrointestinal tract, the lungs and associated tissues.
Identifier: GO:0007492
Parent terms: is a tissue development; is a animal gross anatomical part developmental process
Child terms with annotated genes: endoderm formation (46); mesendoderm development (4)
